Haematopoietic stem cell, Peritoneal fluid
Homo sapiens, CellMarker 2.0

Papers: Mass cytometry analysis reveals a distinct immune environment in peritoneal fluid in endometriosis: a characterisation study. BMC medicine 2020 (PMID 31907005)
Tissue: Peritoneal fluid
Condition: normal

Marker genes (1):
- KIT (KIT proto-oncogene, receptor tyrosine kinase): reported as CD117; experiment (PMID 31907005)
